Organism: Rattus norvegicus
Source: Gene Ontology annotations
Aspect: biological process
Evidence codes: IEA electronic annotation; ISO sequence orthology; ISS sequence or structural similarity

Genes annotated directly (3):
- Lrp2 (LDL receptor related protein 2): involved in, ISS; ISO
- Bmpr1a (bone morphogenetic protein receptor type 1A): involved in, IEA; ISO
- Dsp (desmoplakin): involved in, IEA; ISO

Genes annotated directly: involved in, ISO (4):
- Nog (noggin)
- Pou4f1 (POU class 4 homeobox 1)
- Tgfbr1 (transforming growth factor, beta receptor 1)
- Tgfbr3 (transforming growth factor beta receptor 3)

Further genes annotated to more specific terms (1):
Chd7

GO term: ventricular compact myocardium morphogenesis
The process in which the anatomical structures of the compact cardiac ventricle muscle are generated and organized.
Identifier: GO:0003223
Parent terms: is a ventricular cardiac muscle tissue morphogenesis
Child terms with annotated genes: right ventricular compact myocardium morphogenesis (1)
